Organism: Homo sapiens
Source: miEAA, miRPathDB GO Biological process mature

microRNAs (5):
hsa-miR-15a-5p, hsa-miR-15b-5p, hsa-miR-195-5p, hsa-miR-203a-3p, hsa-miR-646

microRNA set: plus-end-directed organelle transport along microtubule
